# adactyly

Organism: Homo sapiens
Source: Harmonizome dataset HPO Gene-Disease Associations
Set type: phenotype
Association: gene-phenotype associations by mapping disease genes to disease phenotypes
Measurement: association by data aggregation

The absence of all phalanges of all the digits of a limb and the associated soft tissues. (Human Phenotype Ontology, HP_0009776)

Genes (11):
ARHGAP31 BMPR1B DOCK6 DOLK EOGT FIG4 GDF5 NOTCH1 PIGL RBPJ WNT7A

Link: http://compbio.charite.de/hpoweb/showterm?id=HP:0009776
